microRNA set: regulation of synapse pruning (GO:1905806)
Species: Rattus norvegicus
Database: miEAA, GO Annotations indirect mature

microRNAs (3):
- rno-miR-93-5p
- rno-miR-124-3p
- rno-miR-29b-3p
